# PMC8630779-NIHMS1757901-supplement-6.xlsx-PCAWG LINE 20Kb SV-expr UP-Gene Id

Organism: Homo sapiens
Source: Enrichr library Rummagene signatures
Set type: gene sets mined from supplementary tables of open-access papers
Resource: https://rummagene.com/

Labelled up (37):
RNF224 MET SLC25A22 MAD2L1BP TSPAN31 CSHL1 DAP3 OS9 PAK1IP1 MARCHF9 RNASEH2A ATP8B2 TYW2 OR10P1 CNIH2 SLC6A18 POLR2K DTX3 EFNA2 OR6C74 CSH1 AGAP2 CDK4 PDCD5 EGFR
ZBTB8A BLZF1 TARS2 GH1 ZNF420 MARS1 PIP4K2C QSER1 GH2 CSH2 NSMCE2 GEN1

Study: PMC8630779
